# oocyte axis specification (GO:0007309)

Organism: Drosophila melanogaster
Source: FlyEnrichr library GO Biological Process GeneRIF
Set type: genes linked to the term through PubMed papers that mention both

Genes (12):
armi, mira, mei-41, aPKC, par-1, spir, wts, lok, l(2)gl, tau, sav, hpo
